Set: Autosomal dominant hyper IgE syndrome
Species: Homo sapiens
Database: Enrichr library Rare Diseases AutoRIF ARCHS4 Predictions
Set type: genes associated with a disease
Resource: https://amp.pharm.mssm.edu/geneshot/

Genes (200):
ABTB1 ACSL1 ADA2 ADAM8 ADCY7 ADGRE2 ADGRE5 AKNA ALOX5 AMPD3 AOAH AP5B1 APBB1IP APOBR APOL6 AQP9 ARAP1 ARHGAP25 ARHGAP27 ARHGAP30 ARHGAP4 ARHGAP45 ARHGAP9 ARRB2 BCL3
C5AR1 CCDC88B CCR1 CCR5 CD300LB CD4 CD53 CDC42SE1 CFP CHST15 CLEC4E CLEC7A CORO1A CSF2RB CSK CTSS CYBB CYTH1 CYTH4 DDX60L DHX58 DOCK2 DOCK8 DOK3 DPEP2
EFHD2 EHBP1L1 EHD1 ELF4 ELL EMILIN2 EVI2B FCGR2C FGD2 FGR FMNL1 FPR1 FPR2 GBP2 GLT1D1 GMIP GNAI2 GPSM3 GRK2 HCK HCLS1 HK3 HLA-A HLA-B HLA-E
HRH2 IFNGR2 IL10RA IL17RA IL4R IL6R IRF1 IRF5 IRF9 ITGAM ITGAX KLF13 LAPTM5 LCP1 LCP2 LGALS9 LILRA6 LILRB1 LILRB2 LILRB3 LILRB4 LITAF LRRC25 LSP1 LYN
MAN2B1 MGAT1 MOB3A MPEG1 MX2 MYO1F MYO1G MYO9B NADK NBEAL2 NCF1 NCF1B NCF1C NCF2 NCF4 NCKAP1L NFAM1 NFKB1 NFKB2 NINJ1 NLRC5 NOD2 NPL OAS2 OGFR
OSCAR P2RY13 PARP10 PARP14 PARVG PIK3AP1 PIK3CD PIK3R5 PILRA PLCB2 PLEKHO1 PLEKHO2 PPM1M PPP1R18 PRKCD PTAFR PTK2B PTPN6 PTPRC RASSF5 RELB RELT RHOG RIN3 RNF149
RNF19B RPS6KA1 SBNO2 SECTM1 SELPLG SH3BP1 SIGLEC14 SIGLEC5 SIGLEC9 SIRPA SIRPB1 SIRPB2 SLC15A3 SLC43A2 SMAP2 SPI1 SQOR STAT6 STK40 STX11 STXBP2 SUSD6 TAP1 TBXAS1 TCIRG1
TEP1 TFEB TGFB1 THEMIS2 TLR1 TLR2 TLR4 TLR8 TMEM127 TNFAIP2 TNFRSF14 TNFRSF1B TNIP1 TRAF1 TRIM22 TRIM25 TYMP UNC93B1 VASP VAV1 VSIR WAS WIPF1 ZC3H12A ZDHHC18
